regulation of canonical NF-kappaB signal transduction
Mus musculus, Gene Ontology annotations

Any process that modulates the canonical NF-kappaB signaling cascade.

Identifier: GO:0043122
Synonyms: regulation of I-kappaB kinase/NF-kappaB cascade; regulation of I-kappaB kinase/NF-kappaB signaling
Parent terms: is a regulation of intracellular signal transduction
Regulates: regulates canonical NF-kappaB signal transduction
Child terms with annotated genes: positive regulation of canonical NF-kappaB signal transduction (211); negative regulation of canonical NF-kappaB signal transduction (107)
Aspect: biological process
Evidence codes: IBA biological aspect of ancestor; IDA direct assay; IEA electronic annotation; IGI genetic interaction; IMP mutant phenotype; ISA sequence alignment; ISO sequence orthology; ISS sequence or structural similarity

Genes annotated directly (25):
- Pbld2 (phenazine biosynthesis-like protein domain containing 2): involved in, ISS; IEA
- Pbld1 (phenazine biosynthesis-like protein domain containing 1): involved in, IMP PMID:34059646; IEA
- Wdr83 (WD repeat domain containing 83): acts upstream of or within, IMP PMID:29402223
- Nfkbib (nuclear factor of kappa light polypeptide gene enhancer in B cells inhibitor, beta): acts upstream of or within, IGI with Nkiras2 (occurs in embryonic fibroblast) PMID:25220458
- Lime1 (Lck interacting transmembrane adaptor 1): acts upstream of or within, IMP PMID:16249387
- Dab2ip (disabled 2 interacting protein): involved in, IMP PMID:19948740
- Nlrp12 (NLR family, pyrin domain containing 12): acts upstream of or within, ISO
- Hspb1 (heat shock protein family B (small) member 1): involved in, IDA PMID:12385642
- Zfand6 (zinc finger, AN1-type domain 6): involved in, ISS; IEA; ISO
- Ticam2 (TIR domain containing adaptor molecule 2): acts upstream of or within, ISO PMID:12721283
- Traf6 (TNF receptor-associated factor 6): involved in, IEA; IBA
- F2rl1 (F2R like trypsin receptor 1): involved in, ISS; IEA; ISO
- Nkiras2 (NFKB inhibitor interacting Ras-like protein 2): acts upstream of or within, IGI with Nfkbib (occurs in embryonic fibroblast) PMID:25220458; IMP (occurs in embryonic fibroblast) PMID:25220458
- Angpt1 (angiopoietin 1): acts upstream of or within, IGI with Tek PMID:20060382
- Sphk2 (sphingosine kinase 2): involved in, IMP PMID:17346996
- Btrc (beta-transducin repeat containing protein): acts upstream of or within, IMP PMID:12843402
- Capn3 (calpain 3): involved in, IMP PMID:18073330; IEA; ISO
- Ufl1 (UFM1 specific ligase 1): involved in, ISS
- Cpne1 (copine I): involved in, IBA; ISO
- Sqstm1 (sequestosome 1): involved in, ISS; IEA; ISO
- Gbp7 (guanylate binding protein 7): involved in, ISS
- Wnt5a (WNT family member 5A): involved in, IMP (occurs in cerebral cortex neuron) PMID:21857966
- Plcg2 (phospholipase C, gamma 2): involved in, IMP (occurs in dendritic cell; part of cellular response to lectin) PMID:19136564; IMP (occurs in macrophage; part of stimulatory C-type lectin receptor signaling pathway) PMID:22041900; IEA
- Card6 (caspase recruitment domain family, member 6): acts upstream of or within, ISA PMID:12775719
- Clec7a (C-type lectin domain family 7, member a): involved in, IDA (occurs in dendritic cell; part of response to yeast) PMID:19136564; IBA

Genes annotated directly: involved in, IBA (8):
Optn, Ppm1a, Ppm1b, Ppm1n, Traf1, Traf3, Traf4, Traf5

Genes annotated directly: involved in, IEA (5):
Stat3 Tnip2 Pdpk1 Irak3 Tnip3

Genes annotated directly: involved in, IEA; ISO (5):
- Il1b (interleukin 1 beta)
- Pidd1 (p53 induced death domain protein 1)
- Tifa (TRAF-interacting protein with forkhead-associated domain)
- Tifab (TRAF-interacting protein with forkhead-associated domain, family member B)
- Tnf (tumor necrosis factor)

Shown not to apply (1):
- Pik3ap1 (phosphoinositide-3-kinase adaptor protein 1): involved in, IMP PMID:22187458

Further genes annotated to more specific terms (265):
Abl1, Abl2, Adipoq, Agt, Ajuba, Akap13, Alpk1, Ankrd17, Ankrd42, Anxa4, Arrb1, Arrb2, Atp2c1, Azi2, Bcl10, Birc2, Brd4, Cactin, Camk2a, Card10, Card11, Card14, Card19, Card9, Carm1,
Casp1, Casp7, Casp8, Cat, Cav1, Ccdc22, Ccl19, Ccl21a, Ccl21b, Cd200, Cd36, Cd4, Cd40, Cd40lg, Cd74, Cflar, Chrna7, Chuk, Clec4d, Clec4n, Cth, Cul1, Cx3cl1, Cx3cr1, Cyld,
Ddrgk1, Ddx1, Ddx21, Dhx15, Dhx36, Dnaja3, Eda, Eda2r, Edar, Eif2ak2, Erc1, Esr1, F2r, Fadd, Faf1, Faim, Fasl, Fbxo7, Fbxw11, Flna, Flot1, Flot2, Gapdh, Gapdhrt, Gapdhrt2,
Gstp1, Hdac1, Hspa1a, Hspa1b, Htr2b, Huwe1, Igtp, Ikbip, Ikbkb, Ikbke, Ikbkg, Il1a, Il1r1, Il1rap, Il1rl1, Ilk, Inava, Ins1, Ins2, Insr, Irak1, Irak1bp1, Irak2, Irak4, Irf3,
Irgm1, Irgm2, Itch, Jmjd8, Klf4, Lamtor5, Lims1, Litaf, Lpar1, Lrrc19, Lrrfip1, Lrrfip2, Lta, Ltb, Ltbr, Ltf, Lurap1, Lurap1l, Malt1, Map2k5, Map3k13, Map3k3, Map3k7, Mapkbp1, Mas1,
Mavs, Mid2, Mtdh, Mul1, Myd88, Nagk, Nampt, Nfat5, Nfkbia, Nfkbid, Nfkbie, Nfkbil1, Nkiras1, Nlrc3, Nlrc5, Nlrp6, Nlrx1, Nod1, Nod2, Nr1d1, Nr1h4, Nr2c2, Nup62, Olfm4, Otud7b,
Parp1, Parp10, Peli1, Peli2, Per1, Pias4, Pim2, Pink1, Ppp2cb, Prdx2, Prdx3, Prkcb, Prkce, Prkd1, Prkn, Prl, Prmt2, Prmt2ip, Psma6, Pycard, Rbck1, Rbx1, Rela, Rhoa, Rhoh,
Riok3, Ripk1, Ripk2, Rnf31, Ror1, Rora, S100a13, S100a4, S100a7l2, S100b, Sbno1, Sharpin, Sirpa, Sirt1, Siva1, Slc39a8, Slco3a1, Snip1, Spi1, Stat1, Sting1, Tab2, Tab3, Tank, Tax1bp1,
Tbk1, Terf2ip, Tfrc, Tgfb1, Tgfbr3, Tgm2, Ticam1, Tirap, Tle1, Tlr2, Tlr3, Tlr4, Tlr6, Tlr7, Tlr8, Tlr9, Tmc8, Tmsb4x, Tnfaip3, Tnfrsf11a, Tnfrsf19, Tnfrsf1a, Tnfsf10, Tnfsf11, Tnfsf14,
Tnfsf15, Tnip1, Tradd, Traf2, Traf3ip2, Traip, Trappc9, Trem2, Trim12a, Trim12c, Trim13, Trim25, Trim28, Trim30a, Trim30b, Trim30c, Trim30d, Trim32, Trim38, Trim39, Trim40, Trim5, Trim52, Trim59, Trim62,
Trim8, Tspan6, Tut4, Ubd, Ube2i, Ube2n, Ube2v1, Unc5cl, Usp10, Usp15, Usp20, Xiap, Zc3h12a, Zc3hav1, Zmynd11
